G1 to S cell cycle control(Homo sapiens)
Homo sapiens, Harmonizome dataset WikiPathways Pathways 2014

Link: http://www.wikipathways.org/instance/WP45_r80001
Set type: pathway

Genes (67):
WEE1, TP53, PRIM1, CCNB1, CDC25A, MCM2, GADD45A, E2F5, MNAT1, MYT1, TFDP1, MCM3, MYC, PCNA, ORC4, MDM2, RBL1, CREB3L1, ORC6, ORC1, ORC5, CDK4, MCM6, ATM, CCNE1,
TFDP2, CDKN2D, POLA2, RPA1, MCM4, CCND3, CDC45, MCM7, E2F6, ORC2, CDKN1B, ATF6B, CDK7, RB1, CREB3L4, ORC3, MCM5, CCNH, CDKN2B, RPA2, CDKN2C, POLE, CCNG2, CCNE2, CREB3,
E2F2, CDK2, RPA3, CCND2, CREB3L3, CDKN2A, CDKN1A, E2F4, CDKN1C, CCND1, CREB1, E2F3, E2F1, CDK6, CDK1, CCNA1, POLE2
